Transcription factor: TET2 (tet methylcytosine dioxygenase 2)
Species: Homo sapiens
Database: ChEA3 tissue library, circulatory
Content: genes co-expressed with the factor in samples of this tissue

Co-expressed genes (300):
AC092881.1, B4GALNT2, KDM7A, KLRD1, ZEB2, KMT2C, KCNJ13, CYB5R4, GPRIN3, MARCHF1, RP11-157K17.5, RP11-484L7.2, AP000769.1, ZBTB25, VMP1, ZNF233, LHFPL5, ATXN7, ZNF292, HELZ, GPR18, DMXL2, BRWD1, TAOK1, MBD5,
GLB1L3, KIAA2012, MAP3K2, SERPINA10, GPR155, HELB, RP11-646I6.3, ZFYVE16, NPAP1, RP11-153M7.3, AKR1B15, OLA1P3, EYS, GOLGA2P5, CFL1P1, PHC3, ERVW-1, ACSM2A, DELEC1, REL, AC073333.1, NUFIP2, SMG1, MKLN1, GCSAML,
CTD-2554C21.2, POU2F1, DMTF1, UBN2, IGFL4, TIGD1, TRAPPC3L, ZMYM2, LPP, AP3B2, REV3L, FAM151B, CDKL5, ATAD2B, USP15, PCNX1, RP11-226E21.4, RP11-497H16.7, PFN1P2, ZNF445, USF3, ARID2, CCDC30, LYST, WHAMMP3,
RP11-455G16.1, SHPRH, NXNL2, MYSM1, SMCHD1, RP11-453N18.1, DDHD1, SNX13, ADGRE2, RP11-393I2.2, SPATA6L, RP11-632K20.7, N4BP2L2, EFCAB5, DYNAP, UTS2B, EFCAB13, XRN1, KIAA0825, EPPIN, HLA-L, TUT4, TET1, TPH2, SCAF11,
ZNF37A, PCDHA4, ADAM32, CCDC125, ADAM28, AL023806.1, SLC25A36, PDE6A, STK33, ASB4, C9orf72, DGKH, CCDC148, ZNRF2, C4BPB, NFAT5, FAM47E, CTD-2311M21.2, TMC2, ASPA, ZBTB44, INTS6, RP11-437B10.1, TTC34, NTRK3,
GADL1, ODF2L, VNN3P, CD38, ZNF788P, RP11-568G11.4, ZNF154, ATP8B4, ZNF37BP, SLC35G5, ZNF141, SREK1, BLOC1S6, PIKFYVE, CEP350, AGO3, CFAP69, PTEN, TEX9, SYN3, LRRTM2, ZNF670-ZNF695, AC008072.1, NCKAP1L, DLEU1,
UNC80, RAPGEF6, IFNW1, POU5F2, SPEF2, CCDC171, CLEC4E, IRAK3, CAPS2, MAK, BMS1P1, NAMPT, BAZ2B, CRLF3, ZNF529, RP11-33B1.1, ANKRD20A19P, ACSM2B, APOL4, PKHD1, SULT1C5P, NOTCH2NLA, CREBZF, TRIM33, FGF13,
KANSL1L, ZNF44, BMS1P17, CSF1R, RPAP2, FNTA, RBMS1, CC2D2B, JAK2, TEX35, ZNF439, NPIPB9, GALR1, RBAK, UBXN2B, ZBTB37, PHIP, INO80D, ZNF506, WHAMMP2, MED13, RP11-203I2.2, LNPEP, GRK3, RP11-9J18.1,
RP11-504P24.3, ATP10B, KLF8, DPY19L2P2, PDK1, PGBD2, STK3, LRRC25, METTL21AP1, TENT2, SCART1, HECTD2, MYO1F, RP11-308D16.2, ARID1B, POLR1HASP, SLC60A2, ZDHHC17, WDFY2, C12orf76, ARL17A, RP11-274B21.1, SFMBT2, RP11-386I23.1, ZNF791,
RP11-188C12.2, SMAD2, POC1B, BMP2K, AC024560.3, PPP5D1P, GPATCH2L, DICER1, ZNF562, SPDYE5, PATE4, GPR34, ANKRD36BP2, ZC3H11A, ACSBG1, CYB5R5, HAPSTR1, LRCH3, NIBAN3, SPOPL, ZNF546, RP11-124L9.2, TBL1XR1, MTRFR, PTAR1,
KYNU, ZNF655, ZDHHC15, ANKLE1, AAK1, MUC20, RPL23AP23, OPRM1, ZNF347, CLMN, TMEM236, ZNF638, AL136097.1, NSD3, HTN1, ZNF814, USP37, ZC3H11D, GLUL, MTO1, POLK, ZFP14, RP5-1049G16.4, CARINH, ZNF440,
RP11-605P22.1, PTGR2, ZNF470, CYP46A1, ZNF280D, KRABD5, HMBOX1, ZNF264, SAMD8, NAIP, NPIPB4, CD180, PUS10, CCDC122, CPN2, APOL6, ADH4, ZNF480, ZNF675, GK5, LASP1NB, USP45, ANKRD10, NUDT16L2P, ZNF431
